# NONHSAG014804

Organism: Homo sapiens
Source: miEAA, NPInter mature

microRNAs (2):
- hsa-miR-3529-5p
- hsa-miR-379-3p
